Organism: Rattus norvegicus
Source: MSigDB C2, Enrichment Map gene sets
Note: members projected from human orthologs

Genes (27):
- Hdac1 (histone deacetylase 1)
- E2f1 (E2F transcription factor 1)
- Ccne1 (cyclin E1)
- Cdkn1b (cyclin-dependent kinase inhibitor 1B)
- Smad4 (SMAD family member 4)
- Smad3 (SMAD family member 3)
- Tgfb2 (transforming growth factor, beta 2)
- Atm (ATM serine/threonine kinase)
- Cdk1 (cyclin-dependent kinase 1)
- Cdkn2b (cyclin-dependent kinase inhibitor 2B)
- Tgfb1 (transforming growth factor, beta 1)
- Dhfr (dihydrofolate reductase)
- Skp2 (S-phase kinase associated protein 2)
- Cdk4 (cyclin-dependent kinase 4)
- Abl1 (ABL proto-oncogene 1, non-receptor tyrosine kinase)
- Cdkn2a (cyclin-dependent kinase inhibitor 2A)
- Ccnd1 (cyclin D1)
- Atr (ATR checkpoint kinase)
- Cdk6 (cyclin-dependent kinase 6)
- Tp53 (tumor protein p53)
- Cdkn1a (cyclin-dependent kinase inhibitor 1A)
- Cdk2 (cyclin dependent kinase 2)
- Ccna1 (cyclin A1)
- Cdc25a (cell division cycle 25A)
- Tgfb3 (transforming growth factor, beta 3)
- Gsk3b (glycogen synthase kinase 3 beta)
- Rb1 (RB transcriptional corepressor 1)

Pathway: BIOCARTA_G1_PATHWAY
